# amniotic fold

Organism: Mus musculus
Source: Alliance of Genome Resources curated wild-type expression
Aspect: anatomical structure

Genes expressed here (12):
- Atrx (ATRX, chromatin remodeler): (TS10, RNA in situ) PMID:7874112
- Ccnd1 (cyclin D1): (TS10, RNA in situ) PMID:9603423
- Efna1 (ephrin A1): (TS10, RNA in situ) PMID:16466970
- Epo (erythropoietin): (TS10, immunohistochemistry)
- Epor (erythropoietin receptor): (TS10, immunohistochemistry)
- Gtf2ird1 (general transcription factor II I repeat domain-containing 1): (TS10, immunohistochemistry) PMID:12971990
- Hes5 (hes family bHLH transcription factor 5): (TS10, RNA in situ) PMID:28648899
- Hoxb6 (homeobox B6): (TS10, RNA in situ) PMID:8770553
- Ric8a (RIC8 guanine nucleotide exchange factor A): (TS10, immunohistochemistry) PMID:21069829
- Tcf12 (transcription factor 12): (TS10, RNA in situ) PMID:15018808
- Twist1 (twist basic helix-loop-helix transcription factor 1): (TS10, RNA in situ) PMID:7547472
- Vps26a (VPS26 retromer complex component A): (TS10, RNA in situ) PMID:1638986

Further genes annotated to more specific terms (9):
- Zic3 (zinc finger protein of the cerebellum 3)
- Bmp2 (bone morphogenetic protein 2)
- Prrx2 (paired related homeobox 2)
- Igf2 (insulin-like growth factor 2)
- Smad3 (SMAD family member 3)
- Ifitm1 (interferon induced transmembrane protein 1)
- Tbx20 (T-box 20)
- Ifitm3 (interferon induced transmembrane protein 3)
- Mest (mesoderm specific transcript)

Identifier: EMAPA:16076
Parent terms: part of extraembryonic component
Child terms with annotated genes: amniotic fold ectoderm (3); amniotic fold mesoderm (6)
